# Monocyte-dendritic cell, Bone marrow, B-Acute Lymphoblastic Leukemia

Organism: Mus musculus
Source: CellMarker 2.0
Tissue: Bone marrow
Condition: B-Acute Lymphoblastic Leukemia

Marker genes (17):
- Batf3 (basic leucine zipper transcription factor, ATF-like 3): experiment (PMID 32470390)
- Irf8 (interferon regulatory factor 8): experiment (PMID 32470390)
- Itgam (integrin alpha M): experiment (PMID 32470390)
- Cx3cr1 (C-X3-C motif chemokine receptor 1): experiment (PMID 32470390)
- Irf5 (interferon regulatory factor 5): experiment (PMID 32470390)
- Flt3 (FMS-like tyrosine kinase 3): experiment (PMID 32470390)
- Zbtb46 (zinc finger and BTB domain containing 46): experiment (PMID 32470390)
- H2-Aa (histocompatibility 2, class II antigen A, alpha): experiment (PMID 32470390)
- Ly86 (lymphocyte antigen 86): experiment (PMID 32470390)
- Klf4 (Kruppel-like transcription factor 4 (gut)): experiment (PMID 32470390)
- Ly6c2 (lymphocyte antigen 6 family memberC2): experiment (PMID 32470390)
- Tsc22d1 (TSC22 domain family, member 1): experiment (PMID 32470390)
- Csf1r (colony stimulating factor 1 receptor): experiment (PMID 32470390)
- Ctss (cathepsin S): experiment (PMID 32470390)
- Adgre1 (adhesion G protein-coupled receptor E1): experiment (PMID 32470390)
- F13a1 (coagulation factor XIII, A1 subunit): experiment (PMID 32470390)
- Zeb2 (zinc finger E-box binding homeobox 2): experiment (PMID 32470390)

Papers: Extensive Remodeling of the Immune Microenvironment in B-cell Acute Lymphoblastic Leukemia. Cancer cell 2020 (PMID 32470390)
